phosphatidylglycerol biosynthetic process (GO:0006655)
Mus musculus, miEAA, GO Annotations indirect mature

microRNAs (9):
- mmu-miR-15a-5p
- mmu-miR-26a-5p
- mmu-miR-3089-5p
- mmu-miR-665-3p
- mmu-miR-1195
- mmu-miR-3082-5p
- mmu-miR-324-3p
- mmu-miR-804
- mmu-miR-706
